Organism: Homo sapiens
Source: CellMarker 2.0
Tissue: Skeletal muscle
Condition: normal

Marker genes (1):
- SOX2 (SRY-box transcription factor 2): experiment (PMID 32396864)

Cell type: Neural progenitor cell, Skeletal muscle
Cell Ontology: CL:0011020
Papers: A Human Skeletal Muscle Atlas Identifies the Trajectories of Stem and Progenitor Cells across Development and from Human Pluripotent Stem Cells. Cell stem cell 2020 (PMID 32396864)
